microRNA set: canonical Wnt signaling pathway involved in positive regulation of apoptotic process (GO:0044337)
Species: Mus musculus
Database: miEAA, GO Annotations indirect mature

microRNAs (4):
- mmu-miR-143-5p
- mmu-miR-26a-5p
- mmu-miR-30e-5p
- mmu-miR-425-5p
